GO term: netrin-activated signaling pathway
Species: Bos taurus
Database: Gene Ontology annotations
Description: The series of molecular signals initiated by the binding of a netrin protein to its receptor on the surface of the target cell, and ending with the regulation of a downstream cellular process, e.g. transcription. Netrins can act as chemoattractant signals for some cells and chemorepellent signals for others. Netrins also have roles outside of cell and axon guidance.
Identifier: GO:0038007
Synonyms: netrin signaling pathway; netrin-activated signal transduction pathway; netrin-activated signalling pathway; netrin-mediated signaling pathway
Parent terms: is a cell surface receptor signaling pathway
Aspect: biological process
Evidence codes: IEA electronic annotation; ISS sequence or structural similarity

Genes annotated directly (1):
- TUBB3 (tubulin beta 3 class III): involved in, IEA; ISS

Genes annotated directly: involved in, IEA (6):
DSCAM, UNC5A, UNC5B, UNC5C, UNC5CL, UNC5D
